Organism: Arabidopsis thaliana
Source: Gene Ontology annotations
Aspect: molecular function
Evidence codes: IBA biological aspect of ancestor; IDA direct assay; IGI genetic interaction; IMP mutant phenotype; ISS sequence or structural similarity

Genes annotated directly (30):
- ABCB1 (ATP binding cassette subfamily B1): enables, IBA; ISS PMID:11346655
- ABCB3 (P-glycoprotein 3): enables, IBA; ISS PMID:11346655
- ABCC1 (multidrug resistance-associated protein 1): enables, ISS PMID:11346655
- ABCC10 (multidrug resistance-associated protein 14): enables, ISS PMID:11346655
- ABCC11 (multidrug resistance-associated protein 12): enables, ISS PMID:11346655
- ABCC12 (multidrug resistance-associated protein 13): enables, ISS PMID:11346655
- ABCC13 (multidrug resistance-associated protein 11): enables, ISS PMID:11346655
- ABCC14 (multidrug resistance-associated protein 10): enables, ISS PMID:11346655
- ABCC15 (multidrug resistance-associated protein 15): enables, ISS PMID:11346655
- ABCC2 (multidrug resistance-associated protein 2): enables, IDA PMID:9490749; ISS PMID:11346655
- ABCC3 (multidrug resistance-associated protein 3): enables, IDA PMID:9681016; ISS PMID:11346655
- ABCC4 (multidrug resistance-associated protein 4): enables, ISS PMID:11346655
- ABCC5 (multidrug resistance-associated protein 5): enables, ISS PMID:11346655
- ABCC6 (multidrug resistance-associated protein 8): enables, ISS PMID:11346655
- ABCC7 (multidrug resistance-associated protein 7): enables, ISS PMID:11346655
- ABCC8 (multidrug resistance-associated protein 6): enables, ISS PMID:11346655
- ABCC9 (multidrug resistance-associated protein 9): enables, ISS PMID:11346655
- ABCD1 (peroxisomal ABC transporter 1): enables, IBA; ISS PMID:11706205
- ABCG14 (ATP-binding cassette 14): enables, IDA PMID:24513716; IBA
- ABCG25 (ATP-binding cassette family G25): enables, IDA PMID:20133881; IDA PMID:24521878; IMP PMID:26334616; IBA
- ABCG26 (ABC-2 type transporter family protein): enables, IMP PMID:20732973; IMP PMID:21205178; IBA
- ABCG30 (pleiotropic drug resistance 2): enables, IMP PMID:26334616
- ABCG31 (pleiotropic drug resistance 3): enables, IMP PMID:26334616
- ABCG33 (pleiotropic drug resistance 5): enables, IGI with ABCG37 PMID:33588076
- ABCG37 (pleiotropic drug resistance 9): enables, IGI with ABCG33 PMID:33588076
- ABCG40 (pleiotropic drug resistance 12): enables, IMP PMID:26334616
- ABCI18 (non-intrinsic ABC protein 4): enables, ISS PMID:11346655
- ABCI8 (ATP binding cassette protein 1): enables, IDA PMID:15611066; ISS PMID:11156608
- NAP5 (non-intrinsic ABC protein 5): enables, ISS PMID:11346655
- NAP7 (non-intrinsic ABC protein 7): enables, IDA PMID:15184673

Genes annotated directly: enables, IBA (60):
ABCA1, ABCA10, ABCA11, ABCA12, ABCA2, ABCA3, ABCA4, ABCA5, ABCA6, ABCA7, ABCA8, ABCA9, ABCB11, ABCB12, ABCB13, ABCB14, ABCB15, ABCB16, ABCB17, ABCB18, ABCB19, ABCB2, ABCB20, ABCB21, ABCB22,
ABCB23, ABCB24, ABCB25, ABCB26, ABCB27, ABCB29, ABCB4, ABCB5, ABCB6, ABCB7, ABCB9, ABCD2, ABCG1, ABCG10, ABCG16, ABCG17, ABCG18, ABCG19, ABCG2, ABCG20, ABCG21, ABCG22, ABCG23, ABCG24, ABCG27,
ABCG28, ABCG4, ABCG5, ABCG6, ABCG8, ABCG9, ABCI11, AT3G30875, NAP12, PGP10

Further genes annotated to more specific terms (111):
ABCB28, ABCG11, ABCG12, ABCG13, ABCG15, ABCG29, ABCG3, ABCG32, ABCG34, ABCG35, ABCG38, ABCG39, ABCG41, ABCG42, ABCG43, ABCG7, ABCI1, ACA1, ACA10, ACA11, ACA2, ACA4, ACA7, ACA8, ACA9,
AGY1, AHA10, ALB3, AT1G02260, AT1G26090, AT2G16510, AT2G25610, AT3G22910, AT3G28710, AT3G28715, AT3G42050, AT3G58730, AT3G63380, AT4G02620, AT4G11730, AT4G26710, AT4G32530, AT5G36290, AT5G53010, AT5G55290, AVA-P1, AVA-P2, AVA-P4, CAD1, DET3,
ECA1, ECA2, ECA3, ECA4, EMB2083, emb2458, EMB3144, FTSH12, FtsHi1, HA1, HA11, HA2, HA3, HA4, HA5, HA6, HA7, HA8, HA9, HMA1, HMA2, HMA3, HMA4, HMA5, MDH,
PAA1, PAA2, PDE334, PDR2, PEN3, PHT1;9, RAN1, SECA2, TIM23-1, TIM44-1, TIM44-2, TOC33, TOC34, TOC75-III, TOM20-1, TOM20-2, TOM20-3, TOM20-4, TOM22-I, TOM22-V, TOM40, TUF, VAB1, VAB2, VAB3,
VAG2, VATG3, VHA-A, VHA-A1, VHA-A2, VHA-A3, VHA-C3, VHA-E2, VHA-E3, VMA10, ycf2

GO term: ATPase-coupled transmembrane transporter activity
Primary active transporter of a solute across a membrane, via the reaction: ATP + H2O = ADP + phosphate, to directly drive the transport of a substance across a membrane. The transport protein may be transiently phosphorylated (P-type transporters), or not (ABC-type transporters and other families of transporters). Primary active transport occurs up the solute's concentration gradient and is driven by a primary energy source.
Identifier: GO:0042626
Synonyms: ATP-coupled transmembrane transporter activity; ATP-dependent transmembrane transporter activity; ATPase activity, coupled to transmembrane movement of substances
Parent terms: is a primary active transmembrane transporter activity; is a ATP-dependent activity
Child terms with annotated genes: ATPase-coupled phosphate ion transmembrane transporter activity (1); ATPase-coupled arsenite transmembrane transporter activity (2); protein-transporting ATPase activity (24); ATPase-coupled monoatomic cation transmembrane transporter activity (66); ATPase-coupled lipid transmembrane transporter activity (1); ATPase-coupled ion transmembrane transporter activity (29); P-type transmembrane transporter activity (36); ABC-type transporter activity (109)
